EHF (ETS homologous factor)
Homo sapiens, ChEA3 tissue library, colon

Content: genes co-expressed with the factor in samples of this tissue

Co-expressed genes (300):
GNE, SERINC5, EPB41L4B, PANK3, PTBP3, MYB, CD24, SLC30A9, AL133244.1, ATP10B, ALDH18A1, ATP8B1, MECOM, IBTK, MYO5B, QTRT1P1, FERMT1, XK, HOOK1, ITGA6, PPARG, CASK, ARFGEF2, DENND4C, SLC9A2,
SH3BGRL2, CRYBG1, CMTM4, FBXO34, SLC25A24, SLC26A3, SACK1B, RNF138P1, NPHS2, OR6T1, CLCN3, ROCK2, DSG2, TRIM2, BNIP3P4, HSD17B4, FNBP1L, TM9SF3, CCND2, ATE1, GALNT3, DHX32, ZBTB38, EPCAM, AFTPH,
PRELID2, SLC67A2, ATP11B, GPBP1L1, SNX13, DUSP16, ECPAS, ARFGEF1, NRIP1, UGT8, RP11-172C16.4, RP11-284B18.3, KIAA0232, KRCC1, PKP2, CCDC186, AC139103.1, ZKSCAN1, MLEC, SEMA5A, HECTD1, MYO1E, ARHGAP42, ERLIN2, SRPK1,
DSP, CDH17, MTUS1, ATP8A1, MTMR8, GOLGA4, CFTR, PWWP2A, CCNL2P1, KB-1247B1.1, PFKFB2, CNOT1, IQGAP2, POF1B, GFPT1, SPG11, KDM7A, RPS6KA3, SPTLC2, PDZD8, TBL1XR1, RP5-1170D6.1, MED28P3, ARFGEF3, SLC35A3,
STRBP, OR10G6, ABLIM1, PREP, UQCRC2, SLC38A1, SLC26A2, MAP7, SCARB2, LIMA1, SUDS3, PTPN3, RP11-172C16.5, CALB1, KTN1, LY75-CD302, NDUFS1, SNX30, GAREM1, BIVM-ERCC5, ATP1B1, BLTP1, DLG1, PARP4, IFNK,
PHKB, GPD2, EML4, LNX2, IDH1, CTAGE14P, LNPK, ADORA2B, CD2AP, APIP, ARHGAP21, LTN1, CDS1, CLINT1, RAB11FIP1, PANK1, SHROOM3, PLCH1, CLTC, LANCL3, FAR2, ABCD3, SH3D19, DLG3, MCU,
TTC3, TMBIM6, LMBRD2, RP1-315G1.1, IQGAP1, CDC42EP3P1, ZFP62, MAN2A1, KDM1B, ATP7B, AFDN, ERBIN, PDIK1L, ATP5F1A, STRN, FARP2, VPS54, MS4A5, LGR4, B3GALT1, PLS1, VDAC1, TSPAN8, SPAG1, ZFP91,
TMEM168, POGLUT2P1, RP11-608O8.2, KLF3, CYP51A1, MIER1, RP11-144O23.22, ZNF443, RPL41P2, DSC2, PRKAR2A, LRATD1, RIMKLA, HEPH, GPSM2, SPTBN1, OPA1, DNAJC13, HDAC1P1, BTF3L4P1, AK4, TLCD4, SLK, GDI2, SLC25A13,
PGAP1, CMAS, ZNF355P, GPA33, NARS1, IARS2, TMEM87A, ZNF33A, ZNF644, LRRC8D, CDH1, NBR1, PTPRK, OTULINL, SP1, ACBD5, FAM135A, CTNND1, SLC35F5, PATJ, GSR, SCYL2, PGK1, RSBN1, LRRC1,
DICER1, KIF5B, ZNF252P, METTL21AP1, COP1, SOWAHB, SLC25A46, HSPA8P3, PGGT1B, RALGAPA2, HMGCR, FRYL, OCLN, SLC41A2, SMC5, PLCE1, ZDHHC3, COG2, EPS8, ENPP4, EEIG2, SLC35D1, GUCY2C, CLMN, PDK1,
MTND2P11, AXDND1, USP24, CD164, CEMIP2, RP11-576C2.1, KIF16B, TWF1, ESRP1, RP11-432N13.2, EFCAB14, SPMIP10, CTNNA1, CDC42SE2, ERMP1, CCNG1, BRWD3, TRIP11, PRKAA1, MLH3, OR8G5, TFRC, RALGAPA1, EDEM3, MBOAT1,
RP3-406A7.5, ATAD1, BLOC1S5-TXNDC5, ARHGAP32, FAR1, ZHX1, EXPH5, AC096949.1, TCF20, AFG3L2, FASTKD1, ARHGAP5, MFSD6, USP12, CSNK1G3, HSDL2, AGGF1, AHNAK, AC026348.1, PPARA, DYRK2, RP11-241M13.2, RP3-355L5.3, RAVER2, BCKDHB
